# blood vessel development

Organism: Macaca mulatta
Source: Gene Ontology annotations
Aspect: biological process
Evidence codes: IBA biological aspect of ancestor; IEA electronic annotation

The process whose specific outcome is the progression of a blood vessel over time, from its formation to the mature structure. The blood vessel is the vasculature carrying blood.

Genes annotated directly: involved in, IEA (12):
ANGPT1, COL1A1, COL1A2, FOXF1, FOXS1, NPR2, PAX6, PDGFRB, PECAM1, RAPGEF2, STRA6, TCF7L2

Genes annotated directly: involved in, IBA (4):
- APLNR (apelin receptor)
- BMPER (BMP binding endothelial regulator)
- BMPR2 (bone morphogenetic protein receptor type 2)
- PTEN (phosphatase and tensin homolog)

Further genes annotated to more specific terms (208):
A0A5F7ZAL9, A0A5F7ZUN3, ACKR3, ACTA2, ACVRL1, ADGRA2, ADGRG1, ADM, ADM2, ADTRP, AKT1, AMOT, AMOTL1, ANG, ANGPT2, ANGPTL3, ANXA2, APOLD1, BCAM, BLOC1S6, BMP4, BMPR1A, C1GALT1, CALCRL, CCM2,
CCN3, CD34, CD93, CDH13, CDH5, CFC1, CHRD, CLEC14A, COL18A1, COL4A1, CRIPTO, CUL7, CYP1B1, DDIT3, DLL1, DLL4, E2F7, E2F8, EDN1, EDN2, EDNRA, EFEMP2, EFNB2, EGF, EGFL7,
EGR2, EGR3, EHD4, EIF2AK3, ELN, EMCN, ENG, EPAS1, EPGN, EPHA2, EPHB1, EPHB2, EPHB3, EPHB4, ESM1, F7HJH1, FBN1, FGFR2, FLT1, FLT4, FOLR1, FOXH1, FOXN1, FZD4, GAB1,
GATA2, GATA6, GDF2, GJA5, GLMN, GNAI2, GPLD1, GPR15, GREM1, HAS2, HES1, HEY1, HEY2, HOXA1, HOXA3, HOXA7, HOXB13, HPGD, HPSE, IGFBP7, IL18, ITGA2B, ITGA5, ITGAV, ITGB1,
ITGB3, ITGB8, JAG1, JAM3, JMJD6, KDR, LDLR, LEP, LEPR, LOX, LOXL2, LRP2, LRP5, LYL1, MCAM, MED1, MEIS1, MEIS3, MESP1, MIA3, MICALL1, MINAR2, MMRN2, MYH9, MYLK,
NAXE, NDNF, NGFR, NKX3-1, NOG, NOTCH1, NOTCH2, NOX1, NPPC, NR4A1, NRARP, NRCAM, NRP1, NRP2, NUCLEOLIN, OSR1, OTULIN, PANK2, PARVA, PAXIP1, PDCL3, PDGFA, PDGFRA, PGF, PIK3R3,
PKD1, PKD2, PKNOX1, PLXND1, PRCP, PROK2, PROX1, PTK2B, PTPRB, RAMP1, RAMP2, RASA1, RBPJ, RECK, RNF213, ROBO1, ROBO4, RORA, RSPO3, S1PR1, SAT1, SCG2, SCN11A, SEMA3C, SEMA3E,
SERPINE1, SERPINF2, SFRP2, SIRT1, SLC31A1, SLIT2, SMAD7, SOX17, SOX18, SOX4, SPRED1, SRF, SYK, TBX2, TBX20, TBX4, TCF21, TEK, TFAP2B, TGFB1, TGFB2, TGFBI, TGFBR1, TGFBR2, THBS1,
THY1, TMED2, TMEM201, VEGFA, VEGFB, VEGFC, VEGFD, YWHAZ

Identifier: GO:0001568
Parent terms: is a animal gross anatomical part developmental process; part of vasculature development
Child terms with annotated genes: blood vessel maturation (4); blood vessel morphogenesis (202); placenta blood vessel development (5); blood vessel endothelial cell differentiation (4); artery development (44); venous blood vessel development (10); coronary vasculature development (11); glomerulus vasculature development (13)
